Phenotype: chemical compound accumulation: decreased (hypoxanthine)
Species: Saccharomyces cerevisiae S288C
Database: Saccharomyces Genome Database phenotype annotations
Parent terms: is a chemical compound accumulation: decreased

Genes whose perturbation gives this phenotype (1):
- AAH1 (adenine deaminase): null, classical genetics PMID:3086289
